ZNF446 (zinc finger protein 446)
Homo sapiens, ChEA3 tissue library, lung

Content: genes co-expressed with the factor in samples of this tissue

Co-expressed genes (300):
LENG9, RPL21P112, RP11-465N4.2, ZNF497, RALBP1, TMEM14DP, SPRYD3, HMGB1P45, RP11-771F20.1, RCVRN, DNAAF8, HSPA8P18, DAZAP1, SMARCE1P1, CTRL, AOC4P, RP11-434D12.1, RP11-3D23.1, RP11-305B6.1, FGF9, ZFHX4, CFL1, ST13P5, PHKG1, RABGGTA,
MTND1P15, E2F6, BCL2L13, NCBP3, NPM1P33, TKFC, NPM1P39, MAP1S, DDX50, RP11-701I24.1, RP5-994D16.12, COL27A1, SPDYE21, KBTBD12, RP11-464D20.2, CTC-329H14.1, GTF2IRD1, SLC7A9, RP11-546B8.5, RP11-151F5.2, GSTT4, TIMM8B, TMEM14B, GSTM4, GNB1L,
CTD-2290C23.2, ARHGEF18, EID2, LRRC58, HDDC2, CENPH, EIF5AP2, ACTG1P17, RNF214, AC006335.11, GGACT, HSPA8P7, ZACN, KCNA4, CCDC136, TBC1D2, PDCD2, PLAC8L1, RP11-401E5.2, C11orf68, COMMD10, NAT14, LRRC20, ZNF784, RP3-342P20.2,
ASNSD1, RBM41, RP11-529H20.3, AGPAT3, GSTP1P1, EIF2D, NME2, RP11-235E17.5, RP11-58A17.2, GAPDHP54, PDAP1, AC079305.5, SRP68, RP11-347C12.3, LRRC3, PPP2R5B, HOXA5, RP5-1053E7.2, USP5, OR1J1, ARFIP2, RAX2, RP11-162A23.5, CIB2, HMBS,
FAHD2CP, NUBP2, GNB2, KRTAP10-5, FAM222B, YBX1P10, EEF1A1P4, KIAA0930, MRE11, RPL36A-HNRNPH2, SYNC, ZNF771, OXCT2P1, HOXB5, EEF1AKMT3, TMEM143, MTF2, ZNF490, RP11-367E12.4, SNAPC1, PTGR1, PGAM1, SMARCD1, RPSAP9, USP22,
CINP, ZNF213, AVPI1, ASLP1, RP11-571F15.2, EEF1A1P22, SRP54-AS1, TUBB6, RPS6P20, MICOS10, RBM43, KARS1P1, ANP32B, CD2BP2, TEPSIN, NMT1, PTOV1, CNIH1, CLTCL1, NUDCD3, SLC8B1, FBL, AGBL2, GFER, SRPK2,
RP11-475C16.1, ERCC3, EEF1A1P7, GTF2F1, SARS2, ZNF384, SLC52A2, RPS23P2, TAF6L, FANCM, ENDOV, RPP25L, RPS7P1, DDX54, SLC38A5, CHID1, WIPI2, SRP72P2, FAM3A, SNRPA, THOC6, GTF2IRD1P1, POLR2F, GLIS2, PROSER2,
GTPBP6, HNF1A, POLRMT, MYO19, ZNF783, RP11-272G22.2, MRRF, FTSJ3, TREH, TSHZ3, TMEM260, VPS16, RAD51L3-RFFL, PDF, POLR3A, SUCLG1, YBX1P1, EIF5P1, SF3B2, MRPL12, EBP, CTC-479C5.12, MRO, PHRF1, ZFTRAF1,
METRN, ECI1, ZSCAN12P1, ZNF282, NPDC1, CWC27, MC5R, ISOC2, CTD-2218G20.1, BOLA1, PRMT1, MLST8, WBP4, HSD17B13, TRIM28, NOP9, GPS1, RHBDD3, FUT1, POP1, SEC61A2, RANBP3, MIXL1, FUT8, RPS5,
RPL7L1P12, FASTKD4, DYNC1LI1, TCFL5, CYP2B6, B4GALT7, CTD-2192J16.22, RP11-46D6.5, ZNF775, VIPAS39, CHCHD6, ZNF787, GMEB2, RPL21P131, RPL27, PPP1R16A, PTGER1, TCP11L1, PYROXD2, TEDC2, ASIC3, SCO1, HSPBP1, RPS6KA4, MIEF1,
FIZ1, DBNDD1, SPSB2, PNKP, ZNF865, DHX34, APLP1, MAN2A1, GAPDHP72, RPS7P11, UCN, VPS37D, GBA1LP, PET117, PAF1, CNOT3, WWP1P1, GTF2F2, ENDOG, AHCY, NT5C, NAXE, ANKMY1, ADM5, RPL28,
CTU2, MRPL23, NLE1, LY6G5B, SAE1, TSEN34, G6PC3, UCK1, ERGIC3, RP11-460N20.3, FASTK, ZNF48, TMEM86B, IFT43, LAMTOR4, ZNF777, RPS16, SPRN, LRRC45, UBE2Z, MAPK8IP2, TMEM201, E4F1, TRIM16, ISYNA1
